Organism: Candidozyma auris
Source: Gene Ontology annotations
Aspect: molecular function
Evidence codes: IEA electronic annotation

Genes annotated directly: enables, IEA (9):
- B9J08_001967
- CJI97_001399
- CJI97_002173
- CJI97_001769
- B9J08_004774
- B9J08_001207
- B9J08_001540
- CJI97_004678
- CJI97_002152

Further genes annotated to more specific terms (73):
- B9J08_000013
- B9J08_000800
- B9J08_000901
- B9J08_001266
- B9J08_001296
- B9J08_001380
- B9J08_001591
- B9J08_001702
- B9J08_001756
- B9J08_002005
- B9J08_002231
- B9J08_002669
- B9J08_002783
- B9J08_002863
- B9J08_002890
- B9J08_003252
- B9J08_003519
- B9J08_003682
- B9J08_003874
- B9J08_004045
- B9J08_004351
- B9J08_005018
- B9J08_005158
- CJI97_000020
- CJI97_000275
- CJI97_000363
- CJI97_000379
- CJI97_000424
- CJI97_000433
- CJI97_000465
- CJI97_000801
- CJI97_001011
- CJI97_001101
- CJI97_001211
- CJI97_001224
- CJI97_001274
- CJI97_001340
- CJI97_001463
- CJI97_001719
- CJI97_001913
- CJI97_002196
- CJI97_002234
- CJI97_002308
- CJI97_002364
- CJI97_002417
- CJI97_002611
- CJI97_002722
- CJI97_002838
- CJI97_002919
- CJI97_002920
- CJI97_003017
- CJI97_003030
- CJI97_003178
- CJI97_003315
- CJI97_003384
- CJI97_003424
- CJI97_003449
- CJI97_003979
- CJI97_004024
- CJI97_004071
- CJI97_004105
- CJI97_004358
- CJI97_004414
- CJI97_004435
- CJI97_004509
- CJI97_004671
- CJI97_004834
- CJI97_004912
- CJI97_004998
- CJI97_005300
- CJI97_005321
- CYR1 (adenylate cyclase)
- FBA1 (fructose-bisphosphate aldolase FBA1)

GO term: lyase activity
Catalysis of the cleavage of C-C, C-O, C-N and other bonds by other means than by hydrolysis or oxidation, or conversely adding a group to a double bond. They differ from other enzymes in that two substrates are involved in one reaction direction, but only one in the other direction. When acting on the single substrate, a molecule is eliminated and this generates either a new double bond or a new ring.
Identifier: GO:0016829
Parent terms: is a catalytic activity
Child terms with annotated genes: protoporphyrin ferrochelatase activity (1); carbon-carbon lyase activity (31); carbon-oxygen lyase activity (26); carbon-nitrogen lyase activity (5); carbon-sulfur lyase activity (4); phosphorus-oxygen lyase activity (8)
